# Cholesterol biosynthesis

Organism: Homo sapiens
Source: Harmonizome dataset Reactome Pathways
Set type: pathway
Association: protein-pathway associations from curated pathways
Measurement: association by literature curation

The chemical reactions and pathways resulting in the formation of cholesterol, cholest-5-en-3 beta-ol, the principal sterol of vertebrates and the precursor of many steroids, including bile acids and steroid hormones. (Gene Ontology, GO_0006695)

Genes (22):
CYP51A1, DHCR24, DHCR7, EBP, FDFT1, FDPS, GGPS1, HMGCR, HMGCS1, HSD17B7, IDI1, IDI2, LBR, LSS, MSMO1, MVD, MVK, NSDHL, PMVK, SC5D, SQLE, TM7SF2

Link: http://www.reactome.org/PathwayBrowser/#/R-HSA-191273
